microRNA set: GO0008517 folic acid transporter activity
Species: Homo sapiens
Database: miEAA, miRWalk GO mature

microRNAs (13):
- hsa-let-7b-5p
- hsa-miR-122-5p
- hsa-miR-125b-5p
- hsa-miR-16-5p
- hsa-miR-18a-3p
- hsa-miR-192-5p
- hsa-miR-215-5p
- hsa-miR-26b-5p
- hsa-miR-32-5p
- hsa-miR-363-3p
- hsa-miR-484
- hsa-miR-93-5p
- hsa-miR-98-5p
